PD216585
Homo sapiens, Probes & Drugs

Targets (9):
- TUBA1A (tubulin alpha 1a): cellular pActivity 7.01
- TUBA1B (tubulin alpha 1b): cellular pActivity 7.01
- TUBA1C (tubulin alpha 1c): cellular pActivity 7.01
- TUBA3C (tubulin alpha 3c): cellular pActivity 7.01
- TUBA3E (tubulin alpha 3e): cellular pActivity 7.01
- TUBA4A (tubulin alpha 4a): cellular pActivity 7.01
- TUBA8 (tubulin alpha 8): cellular pActivity 7.01
- TUBAL3 (tubulin alpha like 3): cellular pActivity 7.01
- TUBB (tubulin beta class I): cellular pActivity 6.04
